# ERO1A

Organism: Homo sapiens
Source: miEAA, miRTarBase mature

microRNAs (48):
- hsa-let-7a-5p
- hsa-let-7b-5p
- hsa-let-7c-5p
- hsa-let-7d-5p
- hsa-let-7e-5p
- hsa-let-7f-5p
- hsa-let-7g-5p
- hsa-let-7i-5p
- hsa-miR-106b-5p
- hsa-miR-1268a
- hsa-miR-1268b
- hsa-miR-141-3p
- hsa-miR-182-5p
- hsa-miR-200a-3p
- hsa-miR-203a-5p
- hsa-miR-2054
- hsa-miR-221-5p
- hsa-miR-24-3p
- hsa-miR-2682-3p
- hsa-miR-296-3p
- hsa-miR-338-5p
- hsa-miR-4284
- hsa-miR-433-5p
- hsa-miR-4433a-3p
- hsa-miR-4433b-3p
- hsa-miR-4458
- hsa-miR-4462
- hsa-miR-4500
- hsa-miR-4683
- hsa-miR-4698
- hsa-miR-4768-3p
- hsa-miR-4793-5p
- hsa-miR-4794
- hsa-miR-494-3p
- hsa-miR-548p
- hsa-miR-582-5p
- hsa-miR-583
- hsa-miR-6089
- hsa-miR-6502-3p
- hsa-miR-6504-3p
- hsa-miR-664a-5p
- hsa-miR-6781-3p
- hsa-miR-6821-5p
- hsa-miR-6888-5p
- hsa-miR-6890-3p
- hsa-miR-7977
- hsa-miR-8073
- hsa-miR-98-5p
